# tysnd1

Organism: Homo sapiens
Source: Harmonizome dataset GeneRIF Biological Term Annotations
Set type: biological term
Association: gene-biological term associations from literature-supported statements describing functions of genes
Measurement: association by literature curation

trypsin domain containing 1. This gene encodes a protease that removes the N-terminal peroxisomal targeting signal (PTS2) from proteins produced in the cytosol, thereby facilitating their import into the peroxisome. The encoded protein is also capable of removing the C-terminal peroxisomal targeting signal (PTS1) from proteins in the peroxisomal matrix. The full-length protein undergoes self-cleavage to produce shorter, potentially inactive, peptides. Alternative splicing results in multiple transcript variants for this gene. [provided by RefSeq, Jan 2013] (NCBI Entrez Gene Database, 219743)

Genes (2):
LONP2, TYSND1
